Disease: Birdshot chorioretinopathy
Species: Homo sapiens
Database: DisGeNET, all sources
UMLS: C1853959
Class: Disease or Syndrome

Score 0.3 or more (1):
HLA-A

Score 0.1 to 0.3 (2):
- LNPEP (leucyl and cystinyl aminopeptidase)
- TECPR2 (tectonin beta-propeller repeat containing 2)

Score below 0.1, mostly text-mined (12):
ERAP2, GEM, KIR3DL1, HLA-C, HLA-DQA1, IFNG, IL17A, KIR2DL2, POU2F1, SLC22A1, ERAP1, KIR2DS2
